Compound: EQUILIN
Species: Homo sapiens
Database: DGIdb

Targets (4):
- APEX1 (apurinic/apyrimidinic endodeoxyribonuclease 1): DTC
- AR (androgen receptor): DTC
- RACGAP1 (Rac GTPase activating protein 1): DTC
- TARDBP (TAR DNA binding protein): DTC
